# amenorrhea

Organism: Homo sapiens
Source: Harmonizome dataset DISEASES Text-mining Gene-Disease Association Evidence Scores
Set type: disease
Association: gene-disease associations from automated text-mining of biomedical literature
Measurement: association by text-mining

Genes (172):
GNRH1, PRL, TRH, POMC, FSHR, SHBG, LEP, CD3E, AMH, BMP15, SULT2A1, INS, SRY, IGF1, CRH, GDF9, AR, PGR, OTULINL, CYP17A1, NOBOX, LHCGR, GHRL, IGFBP1, CYCS,
SEM1, HSD3B1, BGLAP, CSH1, KISS1R, GHRH, CSH2, FER1L6, RFPL4A, GNRHR, ESR1, FOXL2, NR0B1, PHGDH, PTER, FMR1, INHA, PYY, IRF2BPL, ALPG, ALPP, ALPL, PSMC3IP, NXF5, KISS1,
TGIF2LY, CNTN5, MEIG1, IGFBP3, SRD5A2, NPY, PROKR2, HSD17B13, HSD17B3, MAD2L2, NPS, LHB, POF1B, NR5A1, FGD3, PROP1, ASAP3, ZFY, SOHLH1, ADAMTS19, PTH, NXF3, TAAR8, BAZ2A, SYCE1,
FTL, FTH1, GH1, AFP, SMR3A, HSD17B1P1, NAALAD2, SST, WT1, CENPC, LGALS1, MED29, TGIF2LX, REN, CYP21A2, SOHLH2, PHB2, CRHR2, ASAP2, NANOS3, FLCN, FNDC1, ANOS1, SHOX, NAA50,
AGO2, UGT2B28, GET4, PSMC3, SERPINA6, TRPC6, ZP1, FIGLA, ZP3, PDE8A, HSD17B6, DHH, UST, RPS18, RPS18P12, ZC3H13, SELENOH, TSPY1, DRD2, PAPPA, FGFR1, TNFRSF11B, HTR1D, OPRD1, LHX8,
PAICS, SP6, CCS, ACRV1, AVP, CGB3, CGB8, TSPY10, TSPY3, FOXP2, SPATA7, IHH, OLFML3, EIF2B1, SAR1B, NXF2, NXF2B, NPAS4, PAEP, SOX9, MAGEE1, CD4, CNTNAP2, INSR, LHX1,
SNRPD1, PLOD1, ARHGEF19, FST, CYP11A1, HOXA13, OR3A1, GFER, WAC, RBBP8, DIAPH2, IMMP2L, FLNA, CRP, PROK2, ASAP1, GALT, SERPINA7, TF, PDYN, CALCA, KLHL21
